# hsa-miR-656-3p

Organism: Homo sapiens
Source: DIANA-TarBase v9

Targets supported by HITS-CLIP (25):
- ATP2B1 (ATPase plasma membrane Ca2+ transporting 1)
- C11orf87 (chromosome 11 open reading frame 87)
- CELF2 (CUGBP Elav-like family member 2)
- COL11A1 (collagen type XI alpha 1 chain)
- DNAH6 (dynein axonemal heavy chain 6)
- DST (dystonin)
- GPRASP2 (G protein-coupled receptor associated sorting protein 2)
- HADHB (hydroxyacyl-CoA dehydrogenase trifunctional multienzyme complex subunit beta)
- HTATSF1 (HIV-1 Tat specific factor 1)
- KIF21A (kinesin family member 21A)
- LRRC7 (leucine rich repeat containing 7)
- MBNL2 (muscleblind like splicing regulator 2)
- MED13L (mediator complex subunit 13L)
- MGAT3 (beta-1,4-mannosyl-glycoprotein 4-beta-N-acetylglucosaminyltransferase)
- MLLT6 (MLLT6, PHD finger containing)
- NLK (nemo like kinase)
- NRDC (nardilysin convertase)
- PAK1 (p21 (RAC1) activated kinase 1)
- PDIA6 (protein disulfide isomerase family A member 6)
- PIK3R1 (phosphoinositide-3-kinase regulatory subunit 1)
- PPM1A (protein phosphatase, Mg2+/Mn2+ dependent 1A)
- RLF (RLF zinc finger)
- SRSF10 (serine and arginine rich splicing factor 10)
- SYT16 (synaptotagmin 16)
- TBL1XR1 (TBL1X/Y related 1)
